Structure: sublingual gland primordium mesenchyme
Species: Mus musculus
Database: Alliance of Genome Resources curated wild-type expression
Identifier: EMAPA:17754
Parent terms: is a salivary gland primordium mesenchyme; part of sublingual gland primordium
Aspect: anatomical structure

Genes expressed here (4):
- Eda (ectodysplasin-A): (TS21, RNA in situ) PMID:12972005; (TS22, RNA in situ) PMID:12972005
- Axin2 (axin 2): (TS22, knock-in reporter) PMID:21806977; (TS21, knock-in reporter) PMID:21806977
- Fap (fibroblast activation protein): (TS23, RNA in situ) PMID:21267068
- Sned1 (sushi, nidogen and EGF-like domains 1): (TS22, RNA in situ) PMID:15162516
